# Hyperinsulinism-Hyperammonemia Syndrome

Organism: Mus musculus
Source: PathWhiz, Enrichment Map gene sets
Note: members projected from human orthologs

Genes (21):
Gss, Got2, Ears2, Gpt, Nagk, Ppat, Cps1, Qars1, Gnpnat1, Glud1, Gclc, Gad1, Gclm, Aldh4a1, Cad, Abat, Gmps, Glul, Gls2, Gfpt1, Gsr

Identifier: PW000072
